Relations of Homo sapiens SPIRE2 in curated interaction databases, through Pathway Commons

SPIRE2 interacts with ACTB (BioGRID) [PMID 33961781]; ACTG1 (BioGRID) [PMID 35271311]; BCL7A (IntAct/BioGRID) [PMID 28514442, 33961781]; BCL7C (BioGRID) [PMID 33961781]; HGS (IntAct/BioGRID) [PMID 32296183]; KIF11 (IntAct/BioGRID) [PMID 26496610]; MPHOSPH8 (IntAct/BioGRID) [PMID 26496610]; PRNP (BioGRID) [PMID 36543142]; RAB11A (BioGRID) [PMID 34079125]; SFN (IntAct/BioGRID) [PMID 36931259]; TMOD3 (IntAct/BioGRID) [PMID 28514442, 33961781]; TOP3B (BioGRID) [PMID 35748872]; TRIM25 (BioGRID) [PMID 29117863]; YWHAB (IntAct/BioGRID) [PMID 28514442, 33961781, 36931259]; YWHAE (IntAct/BioGRID) [PMID 36931259]; YWHAG (IntAct/BioGRID) [PMID 28514442, 33961781, 36931259]; YWHAH (IntAct/BioGRID) [PMID 28514442, 33961781, 36931259]; YWHAQ (IntAct/BioGRID) [PMID 28514442, 33961781, 36931259]; YWHAZ (IntAct/BioGRID) [PMID 26496610, 36931259].